# regulation of Golgi organization

Organism: Homo sapiens
Source: Harmonizome dataset GO Biological Process Annotations 2023
Set type: biological process
Association: gene-biological process associations from curated gene annotations
Measurement: association by literature curation

Any process that modulates the frequency, rate or extent of Golgi organization. (Gene Ontology, GO_1903358)

Genes (17):
- USP6NL (USP6 N-terminal like)
- RAB33B (RAB33B, member RAS oncogene family)
- EHD3 (EH domain containing 3)
- RBSN (rabenosyn, RAB effector)
- MAPK1 (mitogen-activated protein kinase 1)
- CAMSAP3 (calmodulin regulated spectrin associated protein family member 3)
- STX18 (syntaxin 18)
- MYO5A (myosin VA)
- PDE4DIP (phosphodiesterase 4D interacting protein)
- STX5 (syntaxin 5)
- AKAP9 (A-kinase anchoring protein 9)
- CAMSAP2 (calmodulin regulated spectrin associated protein family member 2)
- MAP2K1 (mitogen-activated protein kinase kinase 1)
- MAPK3 (mitogen-activated protein kinase 3)
- PDCD10 (programmed cell death 10)
- MAP2K2 (mitogen-activated protein kinase kinase 2)
- ARMH3 (armadillo like helical domain containing 3)

Link: http://amigo.geneontology.org/amigo/term/GO_1903358
